# symbiont entry into host cell

Organism: Macaca mulatta
Source: Gene Ontology annotations
Aspect: biological process
Evidence codes: IEA electronic annotation; ISS sequence or structural similarity

The process by which a symbiont breaches the plasma membrane or cell envelope and enters the host cell. The process ends when the symbiont or its genome is released into the host cell.

Genes annotated directly (2):
- GAS6 (growth arrest specific 6): involved in, IEA; ISS
- HYAL2 (hyaluronidase 2): involved in, ISS

Genes annotated directly: involved in, IEA (38):
AVP, MYH10, CTSB, NECTIN4, NRP1, A0A5F8A5R9, CD209, CLEC5A, CLDN1, EPS15, WWP2, GRK2, INSR, CTSL, NPC1, AXL, ITGAV, WWP1, CD4, CLEC4G, PVR, GPR15, AVPR1B, ZNF639, PHB1,
MYH9, AGTR1, CLDN6, ACE2, CR2, NECTIN3, NECTIN1, SMPD1, ITGB3, CD55, SLC3A2, ITCH, LOC714190

Further genes annotated to more specific terms (6):
- CAV2 (caveolin 2)
- JPT2 (Jupiter microtubule associated homolog 2)
- PIKFYVE (phosphoinositide kinase, FYVE-type zinc finger containing)
- SIGLEC1 (sialic acid binding Ig like lectin 1)
- TPCN1 (two pore segment channel 1)
- TPCN2 (two pore segment channel 2)

Identifier: GO:0046718
Parent terms: is a symbiont entry into host; part of viral life cycle
Child terms with annotated genes: receptor-mediated endocytosis of virus by host cell (6); endocytosis involved in viral entry into host cell (8)
